# TG(18:1(9Z)/18:3(6Z,9Z,12Z)/20:4(8Z,11Z,14Z,17Z))

Organism: Homo sapiens
Source: Harmonizome dataset HMDB Metabolites of Enzymes
Set type: metabolite
Association: protein-metabolite associations by manual literature curation
Measurement: association by literature curation

Genes (34):
SLC27A1, CPT1A, MGLL, CPT2, MOGAT3, PNLIPRP2, MOGAT2, PNPLA3, MOGAT1, LIPG, PNLIP, PNPLA4, CD36, LIPC, CPT1B, APOE, DGAT2, P4HB, APOC3, CETP, APOA4, LIPE, LIPA, DGAT1, LPL,
APOA1, PNLIPRP1, CES1, CEL, MTTP, PLB1, APOB, LIPF, APOA5

Link: http://www.hmdb.ca/metabolites/HMDB50036
